negative regulation of DNA-templated transcription
Macaca mulatta, Gene Ontology annotations

Any process that stops, prevents, or reduces the frequency, rate or extent of cellular DNA-templated transcription.

Identifier: GO:0045892
Synonyms: down regulation of transcription, DNA-dependent; down-regulation of transcription, DNA-dependent; downregulation of transcription, DNA-dependent; negative regulation of cellular transcription, DNA-dependent; negative regulation of transcription, DNA-dependent; negative regulation of transcription, DNA-templated
Parent terms: is a regulation of DNA-templated transcription; is a negative regulation of RNA biosynthetic process
Regulates: negatively regulates DNA-templated transcription
Child terms with annotated genes: negative regulation of transcription by RNA polymerase II (706); negative regulation of transcription by RNA polymerase I (7); negative regulation of transcription by RNA polymerase III (3); negative regulation of DNA-templated transcription, elongation (20); negative regulation of termination of DNA-templated transcription (2); negative regulation of lncRNA transcription (3); negative regulation of miRNA transcription (21); negative regulation of DNA-templated transcription initiation (8)
Aspect: biological process
Further genes annotated only to more specific terms: 559
Evidence codes: IBA biological aspect of ancestor; IEA electronic annotation; ISS sequence or structural similarity

Genes annotated directly (2):
- HMGA2 (high mobility group AT-hook 2): involved in, ISS
- PPM1F (protein phosphatase, Mg2+/Mn2+ dependent 1F): involved in, ISS

Genes annotated directly: involved in, IEA (357):
KLF4, WNT4, ZNF423, TLE7, DEAF1, IL4, MLXIPL, A0A5F8A1N8, DMAP1, ZNF24, PSPC1, ATF7IP, KLF10, NACC1, ZNF202, ING4, ASCL1, TOB2, LOC716081, WNT5A, LOXL2, NELFB, SMO, ZNF224, TCEAL7,
NONO, KLF11, SIN3B, FOXK1, MYBBP1A, ELK4, ZFP90, ELK3, NAB2, ZBTB4, QARS1, XRCC6, PROX1, FOXP2, SMTNL1, HEYL, NOTCH1, GLIS2, TRIM6, NR1D1, PRICKLE1, KMT5A, PHB1, ZKSCAN3, ELF3,
TBX22, NR1D2, ZNF219, KDM5B, RELB, FOXP3, DACH1, PTPRK, TFDP2, ZNF133, FOXM1, CENPF, YY1AP1, LEF1, LOC698692, DAB2IP, BRMS1, BCOR, CDY, FOXK2, LHX1, FOXL2, SCAI, LOC106994856, GCLC,
BHLHE41, MECP2, TP63, GATA3, TBX21, LOC706619, RERE, DAXX, MDM2, ZNF154, CBX5, RRP8, RFX3, E2F8, LOC715996, NFIL3, ZFPM2, LOC715953, ESX1, ATF5, TBX3, RB1, ZBTB7A, PAX2, CTCF,
SFRP1, GATA6, PRMT6, ZNF234, TBL1Y, TFAP4, IFNL1, TRAF6, BCL6, PTCH1, RSF1, RBAK, E2F1, NR0B2, KAT6B, NR1H2, SAMD1, ARID4A, ERN2, LOC100427847, SNX6, BCL3, TLE3, CIC, SOX13,
MYB, ZNF211, ZP3, ZMYND11, SHC1, PPHLN1, CASP8AP2, TBX2, SUV39H2, ZNF12, ZNF256, ZNF350, DMBX1, HEY1, MLX, TRIB3, DDIT3, IRF1, EPC1, ZNF425, TBL1X, ZMYM2, WWP2, ZC3H8, PHF12,
HMGB2, HSBP1, PHB2, ZBTB38, NAB1, ATOH8, TAF7, PHF24, CALCA, KAT8, NR2C1, PIAS4, MTA3, CLOCK, JUN, HMBOX1, LOXL3, BAP1, MECOM, THAP7, TLE6, BRCA1, F7HNX0, PRDM6, CD38,
COMMD7, LOC722781, EREG, ZNF540, HEXIM2, PARP14, ZNF182, HOXA7, SUV39H1, NELFCD, KDM4A, ZNF226, SALL1, SAP30L, LOC700600, ZNF777, ACTRT1, HDAC10, NKX6-2, ZC3H6, PFDN5, ZHX2, SMARCA2, CRYAB, NIBAN2,
RBPJ, FOXD1, HNRNPK, SP3, STEEP1, PDGFB, INPP5K, CREBZF, BMP4, HNRNPL, PITX1, GFI1, NPAS1, CIITA, SPI1, TBL1XR1, BPTF, LOC700564, ZNF235, ZC3H4, TBR1, MESP1, ZNF83, ATXN1, GLI3,
ZMYND8, TIMELESS, SNW1, PRDM5, PAX4, TMPRSS6, CREB3L1, UIMC1, ZNF217, E2F7, MTA2, PER1, MEN1, RUNX2, PEX14, BTAF1, ZNF281, SMARCA4, CDYL2, IFI16, NCOR1, PDCD4, PRDM16, PAX9, ZEB1,
LOC106995435, RPS6KA5, HSBP1L1, THRA, LOC114680148, CTBP2, CALR, SIX5, CBX4, XRCC5, TRPS1, ATP8B1, LANCL2, ZNF550, RARA, BMP7, LOC100425959, SPEN, HINFP, BEND6, SNAI1, BEND5, NR3C1, PBXIP1, ZNF551,
ZNF304, ZBTB33, SFPQ, HES1, NMNAT1, CDYL, TNP1, WWP1, BMP2, HDAC3, CDK5R1, HES7, LOC722779, DKK3, FOXN3, ZNF174, KAT5, TOB1, FOXP1, ZBTB32, HEY2, CCAR2, ZNF706, IFNG, TSHZ3,
ZNF827, ZHX1, PARP10, KAT6A, GZF1, NKX2-1, SIRT2, ZFP30, CSF2, LDB1, SMAD4, ZGPAT, MDM4, CTBP1, RELA, SFRP2, HNF4A, ZHX3, LOC720251, HIVEP1, CDK5, ZNF658, SIX4, ILF3, ZNF497,
ZBTB14, SUDS3, ID1, TLE1, SIX3, LOC706647, TCF7L2, ID3, ZNF148, BRD7, GREM1, ID4, NCOR2, TLE2, FOXG1, GATAD2A, ID2, CAPN3, HDAC9, NACC2, HES5, IRF2BP2, TNF, FLCN, WT1,
CITED2, CTNNB1, PLCB1, HSPA8, SMAD2, NR6A1, HHEX

Genes annotated directly: involved in, IBA; IEA (31):
- BASP1 (brain abundant membrane attached signal protein 1)
- CCDC85B (coiled-coil domain containing 85B)
- CIART (circadian associated repressor of transcription)
- CIRSR (corepressor of RBPJ and splicing regulator)
- CRY1 (cryptochrome circadian regulator 1)
- CRY2 (cryptochrome circadian regulator 2)
- DEPDC1 (DEP domain containing 1)
- DNMT3A (DNA methyltransferase 3 alpha)
- EID2B (EP300 interacting inhibitor of differentiation 2B)
- EZH2 (enhancer of zeste 2 polycomb repressive complex 2 subunit)
- GMNN (geminin DNA replication inhibitor)
- HMX1 (H6 family homeobox 1)
- KDM8 (lysine demethylase 8)
- L3MBTL3 (L3MBTL histone methyl-lysine binding protein 3)
- LIMD1 (LIM domain containing 1)
- MDFIC (MyoD family inhibitor domain containing)
- MTERF3 (mitochondrial transcription termination factor 3)
- NKAP (NFKB activating protein)
- PASD1 (PAS domain containing repressor 1)
- PCGF6 (polycomb group ring finger 6)
- RCOR1 (REST corepressor 1)
- REST (RE1 silencing transcription factor)
- SBNO2 (strawberry notch homolog 2)
- SIRT1 (sirtuin 1)
- SMARCE1 (SWI/SNF related, matrix associated, actin dependent regulator of chromatin, subfamily e, member 1)
- SPINDOC (spindlin interactor and repressor of chromatin binding)
- TRIM28 (tripartite motif containing 28)
- ZNF318 (zinc finger protein 318)
- ZNF541 (zinc finger protein 541)
- ZNF639 (zinc finger protein 639)
- ZNF703 (zinc finger protein 703)

Genes annotated directly: involved in, IBA (35):
- A0A5F8ALR5
- AJUBA (ajuba LIM protein)
- DNMT3L (DNA methyltransferase 3 like)
- EID2 (EP300 interacting inhibitor of differentiation 2)
- EZH1 (enhancer of zeste 1 polycomb repressive complex 2 subunit)
- KCTD1 (potassium channel tetramerization domain containing 1)
- L3MBTL1 (L3MBTL histone methyl-lysine binding protein 1)
- L3MBTL2 (L3MBTL histone methyl-lysine binding protein 2)
- L3MBTL4 (L3MBTL histone methyl-lysine binding protein 4)
- MBTD1 (mbt domain containing 1)
- MDFI (MyoD family inhibitor)
- MIDEAS (mitotic deacetylase associated SANT domain protein)
- PHC1 (polyhomeotic homolog 1)
- PHC2 (polyhomeotic homolog 2)
- PHC3 (polyhomeotic homolog 3)
- RCOR2 (REST corepressor 2)
- RCOR3 (REST corepressor 3)
- SAMD11 (sterile alpha motif domain containing 11)
- SAMD7 (sterile alpha motif domain containing 7)
- SCMH1 (Scm polycomb group protein homolog 1)
- SCML1 (Scm polycomb group protein like 1)
- SCML2 (Scm polycomb group protein like 2)
- SCML4 (Scm polycomb group protein like 4)
- SFMBT2 (Scm like with four mbt domains 2)
- SMYD1 (SET and MYND domain containing 1)
- SMYD2 (SET and MYND domain containing 2)
- SMYD3 (SET and MYND domain containing 3)
- TRERF1 (transcriptional regulating factor 1)
- TRIM24 (tripartite motif containing 24)
- TRIM66 (tripartite motif containing 66)
- VGLL4 (vestigial like family member 4)
- WTIP (WT1 interacting protein)
- ZBTB21 (zinc finger and BTB domain containing 21)
- ZFTA (zinc finger translocation associated)
- ZNF503 (zinc finger protein 503)

Genes annotated directly: involved in, IEA; IBA (10):
BAHD1, CBFA2T2, CBFA2T3, CHD8, CIPC, RING1, RUNX1T1, SAP18, SFMBT1, ZMYND15

Genes annotated directly: involved in, IEA; ISS (8):
GAS6, NKX3-1, NR0B1, PML, SOX9, TFAP2B, TGFB1, TP53
